Gene list: microtubule nucleation (GO:0007020)
Species: Drosophila melanogaster
Database: FlyEnrichr library GO Biological Process 2018
Set type: genes annotated to a Gene Ontology biological process

Genes (11):
CG3085, CG32819, CG32820, gammaTub23C, gammaTub37C, Grip75, Grip84, Grip91, msd1, nudE, Plp
